Gene set: Adenocarcinoma Of Lung
Species: Homo sapiens
Database: Enrichr library PhenGenI Association 2021
Set type: genes mapped to variants associated with a trait
Resource: https://www.ncbi.nlm.nih.gov/gap/phegeni

Genes (148):
- ACVR1B (activin A receptor type 1B)
- ADAM20P3 (ADAM metallopeptidase domain 20 pseudogene 3)
- ADCY3 (adenylate cyclase 3)
- ALCAM (activated leukocyte cell adhesion molecule)
- ALDOB (aldolase, fructose-bisphosphate B)
- APBA2 (amyloid beta precursor protein binding family A member 2)
- APOM (apolipoprotein M)
- ATP5PBP6 (ATP synthase peripheral stalk-membrane subunit b pseudogene 6)
- ATXN2 (ataxin 2)
- BABAM1 (BRISC and BRCA1 A complex member 1)
- BAG6 (BAG cochaperone 6)
- BDKRB2 (bradykinin receptor B2)
- BLACE (B cell acute lymphoblastic leukemia expressed)
- BMP7 (bone morphogenetic protein 7)
- BPTF (bromodomain PHD finger transcription factor)
- BRAP (BRCA1 associated protein)
- BRCA2 (BRCA2 DNA repair associated)
- BTNL2 (butyrophilin like 2)
- C17orf58 (chromosome 17 open reading frame 58)
- CBLB (Cbl proto-oncogene B)
- CDKN2A-AS1 (CDKN2A antisense RNA 1)
- CDKN2B-AS1 (CDKN2B and CDKN2A antisense cis and trans regulatory RNA 1)
- CERS6 (ceramide synthase 6)
- CHRNA3 (cholinergic receptor nicotinic alpha 3 subunit)
- CITED2 (Cbp/p300 interacting transactivator with ED-rich tail 2)
- CLPTM1L (CLPTM1 like)
- COL25A1 (collagen type XXV alpha 1 chain)
- COL6A5 (collagen type VI alpha 5 chain)
- CREB5 (cAMP responsive element binding protein 5)
- CSMD1 (CUB and Sushi multiple domains 1)
- DCBLD1 (discoidin, CUB and LCCL domain containing 1)
- DEFA11P (defensin alpha 11, pseudogene)
- DEFA3 (defensin alpha 3)
- DMRTA1 (DMRT like family A1)
- DUSP10 (dual specificity phosphatase 10)
- EDEM1 (ER degradation enhancing alpha-mannosidase like protein 1)
- EN2 (engrailed homeobox 2)
- EPG5 (ectopic P-granules 5 autophagy tethering factor)
- EPHX1 (epoxide hydrolase 1)
- ERVFRD-3 (endogenous retrovirus group FRD member 3)
- FAM53B (family with sequence similarity 53 member B)
- FGFR2 (fibroblast growth factor receptor 2)
- FGFR3P1 (fibroblast growth factor receptor 3 pseudogene 1)
- FOXP4-AS1 (FOXP4 antisense RNA 1)
- FRY (FRY microtubule binding protein)
- GBA1LP (glucosylceramidase beta 1 like, pseudogene)
- GBE1 (1,4-alpha-glucan branching enzyme 1)
- HAUS6P1 (HAUS augmin like complex subunit 6 pseudogene 1)
- HLA-DOB (major histocompatibility complex, class II, DO beta)
- HLA-DPA2 (major histocompatibility complex, class II, DP alpha 2 (pseudogene))
- HLA-DQB2 (major histocompatibility complex, class II, DQ beta 2)
- HLA-DRB5 (major histocompatibility complex, class II, DR beta 5)
- HLA-DRB9 (major histocompatibility complex, class II, DR beta 9 (pseudogene))
- HNF1B (HNF1 homeobox B)
- HNRNPA3P8 (heterogeneous nuclear ribonucleoprotein A3 pseudogene 8)
- HSD17B11 (hydroxysteroid 17-beta dehydrogenase 11)
- HSD17B13 (hydroxysteroid 17-beta dehydrogenase 13)
- HSPH1 (heat shock protein family H (Hsp110) member 1)
- IL20RB (interleukin 20 receptor subunit beta)
- IRX2-DT (IRX2 divergent transcript)
- JPH3 (junctophilin 3)
- KBTBD8 (kelch repeat and BTB domain containing 8)
- KCNH1 (potassium voltage-gated channel subfamily H member 1)
- KRT8 (keratin 8)
- KYNU (kynureninase)
- LINC01019 (long independently transcribed non-coding RNA 1019)
- LINC01276 (long independently transcribed non-coding RNA 1276)
- LINC01511 (long independently transcribed non-coding RNA 1511)
- LINC01544 (long independently transcribed non-coding RNA 1544)
- LINC02817 (long independently transcribed non-coding RNA 2817)
- LOC100506403 (uncharacterized LOC100506403)
- LOC101929660
- MAP3K1 (mitogen-activated protein kinase kinase kinase 1)
- MBP (myelin basic protein)
- MECOM (MDS1 and EVI1 complex locus)
- MIR3164 (microRNA 3164)
- MIR4266 (microRNA 4266)
- MIR4457 (microRNA 4457)
- MIR4693 (microRNA 4693)
- MIR4773-2 (microRNA 4773-2)
- MIR4790 (microRNA 4790)
- MIR6808 (microRNA 6808)
- MIR7160 (microRNA 7160)
- MPP4 (MAGUK p55 scaffold protein 4)
- MRPS36P2 (mitochondrial ribosomal protein S36 pseudogene 2)
- MTND1P36 (MT-ND1 pseudogene 36)
- MTUS1 (microtubule associated scaffold protein 1)
- MTX1 (metaxin 1)
- MXRA8 (matrix remodeling associated 8)
- MYEOV (myeloma overexpressed)
- NEK10 (NIMA related kinase 10)
- NELL1 (neural EGFL like 1)
- NELL2 (neural EGFL like 2)
- NLGN1 (neuroligin 1)
- NPAS3 (neuronal PAS domain protein 3)
- NTM (neurotrimin)
- ODF2L (outer dense fiber of sperm tails 2 like)
- OPRM1 (opioid receptor mu 1)
- PGAP4 (post-GPI attachment to proteins GalNAc transferase 4)
- PHF5AP5 (PHF5A pseudogene 5)
- PLA2G4E (phospholipase A2 group IVE)
- POM121L12 (POM121 transmembrane nucleoporin like 12)
- PTMAP6 (prothymosin alpha pseudogene 6)
- PTPN2P2 (PTPN2 pseudogene 2)
- RAD51B (RAD51 paralog B)
- RALY (RALY heterogeneous nuclear ribonucleoprotein)
- RAP1BP3 (RAP1B pseudogene 3)
- RIF1 (replication timing regulatory factor 1)
- RNA5SP142 (RNA, 5S ribosomal pseudogene 142)
- RNU1-14P (RNA, U1 small nuclear 14, pseudogene)
- RNU6-67P (RNA, U6 small nuclear 67, pseudogene)
- ROS1 (ROS proto-oncogene 1, receptor tyrosine kinase)
- RPL17P25 (ribosomal protein L17 pseudogene 25)
- RPL18P7 (ribosomal protein L18 pseudogene 7)
- RPL21P41 (ribosomal protein L21 pseudogene 41)
- RPL21P43 (ribosomal protein L21 pseudogene 43)
- RPL26P19 (ribosomal protein L26 pseudogene 19)
- RPL31P44 (ribosomal protein L31 pseudogene 44)
- RPL32P1 (ribosomal protein L32 pseudogene 1)
- RPL8P4 (ribosomal protein L8 pseudogene 4)
- RPS16P3 (ribosomal protein S16 pseudogene 3)
- RPS27P22 (ribosomal protein S27 pseudogene 22)
- RPS2P1 (ribosomal protein S2 pseudogene 1)
- SCGN (secretagogin, EF-hand calcium binding protein)
- SH2B3 (SH2B adaptor protein 3)
- SH3BGRL2 (SH3 domain binding glutamate rich protein like 2)
- SH3RF3 (SH3 domain containing ring finger 3)
- SIGLEC15 (sialic acid binding Ig like lectin 15)
- SLITRK1 (SLIT and NTRK like family member 1)
- SOX5 (SRY-box transcription factor 5)
- SUCLG2P4 (SUCLG2 pseudogene 4)
- SYNGR2 (synaptogyrin 2)
- TENT5A (terminal nucleotidyltransferase 5A)
- TERT (telomerase reverse transcriptase)
- THAP12P3 (THAP domain containing 12 pseudogene 3)
- TP63 (tumor protein p63)
- TPRG1-AS2 (TPRG1 antisense RNA 2)
- TRA-AGC6-1 (tRNA-Ala (anticodon AGC) 6-1)
- TRF-GAA3-1 (tRNA-Phe (anticodon GAA) 3-1)
- TRPS1 (transcriptional repressor GATA binding 1)
- UBA52P6 (ubiquitin A-52 residue ribosomal protein fusion product 1 pseudogene 6)
- UGCG (UDP-glucose ceramide glucosyltransferase)
- USPL1 (ubiquitin specific peptidase like 1)
- VTI1A (vesicle transport through interaction with t-SNAREs 1A)
- WDR95P (WD repeat domain 95, pseudogene)
- XPOTP1 (exportin for tRNA pseudogene 1)
- ZDHHC20P2 (ZDHHC20 pseudogene 2)
- ZNF69 (zinc finger protein 69)
